Autosomal recessive congenital myasthenic syndrome due to defective synaptic vesicles exocytosis
Homo sapiens, Orphanet rare diseases and associated genes

Identifier: ORPHA:716903
Parent terms: is a Congenital myasthenic syndrome due to defective synaptic vesicles exocytosis

Associated genes (6):
- LAMA5 (laminin subunit alpha 5): disease-causing germline mutation(s), PMID:29377152
- RPH3A (rabphilin 3A): disease-causing germline mutation(s), PMID:29441694
- SNAP25 (synaptosome associated protein 25): disease-causing germline mutation(s), PMID:25381298 PMID:25792100
- SYT2 (synaptotagmin 2): disease-causing germline mutation(s) (loss of function), PMID:32776697
- UNC13A (unc-13 homolog A): disease-causing germline mutation(s), PMID:41125872
- VAMP1 (vesicle associated membrane protein 1): disease-causing germline mutation(s), PMID:28253535
